# ERCC4-ERCC1 complex

Organism: Sus scrofa
Source: Gene Ontology annotations
Aspect: cellular component
Evidence codes: IBA biological aspect of ancestor; IEA electronic annotation

A heterodimeric nucleotide-excision repair complex that has endonuclease activity specific for bubble structures characteristic of certain DNA lesions. The subunits are known as XPF/ERCC4 and ERCC1 in mammals, and Rad1p and Rad10p in S. cerevisiae.

Genes annotated directly (4):
- XRCC1 (X-ray repair cross complementing 1): part of, IEA
- ERCC4 (ERCC excision repair 4, endonuclease catalytic subunit): part of, IEA
- ERCC1 (ERCC excision repair 1, endonuclease non-catalytic subunit): part of, IBA; IEA
- SLX4 (SLX4 structure-specific endonuclease subunit): colocalizes with, IEA

Identifier: GO:0070522
Synonyms: Rad1-Rad10 complex; XPF-ERCC1 complex
Parent terms: is a nucleotide-excision repair complex
